# CSDE1

Organism: Homo sapiens
Source: miEAA, NPInter precursor

microRNAs (10):
hsa-mir-107 hsa-mir-122 hsa-mir-137 hsa-mir-148a hsa-mir-148b hsa-mir-216b hsa-mir-30c-1 hsa-mir-32 hsa-mir-320a hsa-mir-6838
